regulation of apoptotic process (GO:0042981)
Homo sapiens, miEAA, GO Annotations indirect mature

microRNAs (1665):
hsa-miR-483-3p, hsa-miR-6737-5p, hsa-miR-3650, hsa-miR-181b-3p, hsa-miR-3922-5p, hsa-miR-129-5p, hsa-miR-5196-3p, hsa-miR-10b-5p, hsa-miR-6895-3p, hsa-miR-6124, hsa-miR-6871-3p, hsa-miR-8066, hsa-miR-627-5p, hsa-miR-3179, hsa-miR-6738-3p, hsa-miR-6506-5p, hsa-miR-29b-1-5p, hsa-miR-6834-5p, hsa-miR-193a-3p, hsa-miR-6857-3p, hsa-miR-548i, hsa-miR-8079, hsa-miR-4731-5p, hsa-miR-130a-3p, hsa-miR-4433b-5p,
hsa-miR-4768-5p, hsa-miR-1273h-3p, hsa-miR-1275, hsa-miR-625-3p, hsa-miR-1247-3p, hsa-miR-499a-5p, hsa-miR-3191-5p, hsa-miR-4665-3p, hsa-miR-222-5p, hsa-miR-4457, hsa-miR-548ap-5p, hsa-miR-4269, hsa-miR-3921, hsa-miR-3148, hsa-miR-371a-5p, hsa-miR-326, hsa-miR-6740-3p, hsa-miR-5691, hsa-miR-224-3p, hsa-miR-376c-3p, hsa-miR-637, hsa-miR-6083, hsa-miR-6818-3p, hsa-miR-3679-3p, hsa-miR-670-5p,
hsa-miR-6130, hsa-miR-6782-5p, hsa-miR-133b, hsa-miR-873-5p, hsa-miR-548h-3p, hsa-miR-194-3p, hsa-miR-3689d, hsa-miR-24-3p, hsa-miR-4451, hsa-miR-30b-5p, hsa-miR-145-5p, hsa-miR-516b-5p, hsa-miR-576-5p, hsa-miR-1272, hsa-miR-548f-3p, hsa-miR-3192-5p, hsa-miR-340-5p, hsa-miR-1296-3p, hsa-miR-513c-3p, hsa-miR-15b-3p, hsa-miR-548ad-5p, hsa-miR-4487, hsa-miR-3188, hsa-miR-4450, hsa-miR-520f-5p,
hsa-miR-331-3p, hsa-miR-548ae-5p, hsa-miR-25-3p, hsa-miR-1260b, hsa-miR-299-5p, hsa-miR-5571-5p, hsa-miR-632, hsa-miR-4483, hsa-miR-454-3p, hsa-miR-6131, hsa-miR-4280, hsa-miR-6885-5p, hsa-miR-27b-3p, hsa-miR-1226-3p, hsa-miR-1237-3p, hsa-miR-654-3p, hsa-miR-4802-3p, hsa-miR-450a-2-3p, hsa-miR-4999-3p, hsa-miR-4691-5p, hsa-miR-190a-3p, hsa-miR-3919, hsa-miR-30e-3p, hsa-miR-15b-5p, hsa-miR-3934-3p,
hsa-miR-6752-5p, hsa-miR-4645-5p, hsa-miR-200c-5p, hsa-miR-138-2-3p, hsa-miR-4493, hsa-miR-3162-5p, hsa-miR-208b-5p, hsa-miR-103a-2-5p, hsa-miR-5684, hsa-miR-4696, hsa-miR-1281, hsa-miR-892b, hsa-miR-3184-5p, hsa-miR-6511b-3p, hsa-miR-4693-3p, hsa-miR-122-5p, hsa-miR-26a-2-3p, hsa-miR-206, hsa-miR-302c-3p, hsa-miR-6771-3p, hsa-miR-6843-3p, hsa-miR-6726-5p, hsa-miR-198, hsa-miR-144-3p, hsa-miR-329-5p,
hsa-miR-4443, hsa-miR-619-5p, hsa-miR-151a-5p, hsa-miR-4275, hsa-miR-548u, hsa-miR-34a-3p, hsa-miR-605-3p, hsa-miR-3677-3p, hsa-miR-519e-5p, hsa-miR-203b-3p, hsa-miR-6514-5p, hsa-miR-4783-3p, hsa-miR-6508-5p, hsa-miR-3912-3p, hsa-miR-7977, hsa-miR-2110, hsa-miR-8084, hsa-miR-548j-5p, hsa-miR-889-3p, hsa-miR-449a, hsa-miR-106b-5p, hsa-miR-509-3-5p, hsa-miR-6847-5p, hsa-miR-6858-3p, hsa-miR-6776-3p,
hsa-miR-146b-5p, hsa-miR-875-3p, hsa-miR-520g-3p, hsa-miR-8064, hsa-miR-6747-5p, hsa-miR-378d, hsa-miR-4423-3p, hsa-miR-1244, hsa-miR-548x-5p, hsa-miR-133a-3p, hsa-miR-515-5p, hsa-miR-6856-5p, hsa-miR-7515, hsa-miR-4473, hsa-miR-887-5p, hsa-miR-6745, hsa-miR-3144-3p, hsa-miR-664a-5p, hsa-miR-1273h-5p, hsa-miR-5192, hsa-miR-942-3p, hsa-miR-378i, hsa-miR-4668-3p, hsa-miR-1294, hsa-miR-6511a-3p,
hsa-miR-6849-3p, hsa-miR-548ah-3p, hsa-miR-4639-5p, hsa-miR-548c-3p, hsa-miR-939-3p, hsa-miR-4516, hsa-miR-4643, hsa-miR-6756-5p, hsa-miR-188-5p, hsa-miR-6879-5p, hsa-miR-3680-3p, hsa-miR-6742-3p, hsa-miR-589-3p, hsa-miR-1908-5p, hsa-miR-6838-3p, hsa-miR-6499-3p, hsa-miR-1471, hsa-miR-3152-5p, hsa-miR-649, hsa-miR-610, hsa-miR-548e-5p, hsa-miR-103a-3p, hsa-miR-3667-3p, hsa-miR-4517, hsa-miR-6836-5p,
hsa-miR-33a-5p, hsa-miR-3666, hsa-miR-5588-3p, hsa-miR-6752-3p, hsa-miR-4632-5p, hsa-miR-4662a-5p, hsa-miR-4799-3p, hsa-miR-3664-5p, hsa-miR-522-3p, hsa-miR-7-2-3p, hsa-miR-3126-3p, hsa-miR-524-5p, hsa-miR-208a-5p, hsa-miR-506-3p, hsa-miR-515-3p, hsa-miR-542-5p, hsa-miR-345-3p, hsa-miR-4534, hsa-miR-499b-5p, hsa-miR-569, hsa-miR-548ae-3p, hsa-miR-338-5p, hsa-miR-4791, hsa-miR-6857-5p, hsa-miR-6859-5p,
hsa-miR-8054, hsa-miR-668-3p, hsa-miR-4707-5p, hsa-miR-6799-5p, hsa-miR-4480, hsa-miR-363-5p, hsa-miR-1185-2-3p, hsa-miR-3200-3p, hsa-miR-410-3p, hsa-miR-6748-3p, hsa-miR-4717-3p, hsa-miR-2278, hsa-miR-204-3p, hsa-miR-3121-3p, hsa-miR-6828-5p, hsa-miR-4500, hsa-miR-1283, hsa-miR-6510-5p, hsa-miR-150-5p, hsa-miR-664b-3p, hsa-miR-4446-5p, hsa-miR-4315, hsa-miR-200b-3p, hsa-miR-6716-3p, hsa-miR-3689a-3p,
hsa-miR-1208, hsa-miR-6783-5p, hsa-miR-30b-3p, hsa-miR-4694-3p, hsa-miR-1262, hsa-miR-4732-5p, hsa-miR-568, hsa-miR-181c-5p, hsa-miR-6134, hsa-miR-6774-5p, hsa-miR-3175, hsa-miR-4653-5p, hsa-miR-646, hsa-miR-616-5p, hsa-miR-6886-5p, hsa-miR-4797-5p, hsa-miR-4262, hsa-miR-18b-5p, hsa-miR-23a-3p, hsa-miR-26b-5p, hsa-miR-4251, hsa-miR-126-3p, hsa-miR-124-5p, hsa-miR-505-3p, hsa-miR-125b-5p,
hsa-miR-6864-3p, hsa-miR-302e, hsa-miR-4763-3p, hsa-miR-3117-5p, hsa-miR-3149, hsa-miR-6805-5p, hsa-miR-424-5p, hsa-miR-5088-3p, hsa-miR-19a-3p, hsa-miR-6848-5p, hsa-miR-200a-3p, hsa-miR-4722-3p, hsa-miR-6788-5p, hsa-miR-340-3p, hsa-miR-6889-5p, hsa-miR-504-5p, hsa-miR-4684-5p, hsa-miR-1231, hsa-miR-6835-5p, hsa-miR-877-3p, hsa-miR-4691-3p, hsa-miR-6787-3p, hsa-miR-3127-5p, hsa-miR-8055, hsa-miR-3976,
hsa-miR-500a-5p, hsa-miR-17-5p, hsa-miR-4762-3p, hsa-miR-3609, hsa-miR-148b-3p, hsa-miR-3912-5p, hsa-miR-548av-5p, hsa-miR-4433a-5p, hsa-miR-944, hsa-miR-196b-3p, hsa-miR-661, hsa-miR-6769b-5p, hsa-miR-1587, hsa-miR-3529-3p, hsa-miR-3192-3p, hsa-miR-873-3p, hsa-miR-200c-3p, hsa-miR-4276, hsa-miR-338-3p, hsa-miR-3163, hsa-miR-4679, hsa-miR-6804-5p, hsa-miR-744-5p, hsa-miR-218-5p, hsa-miR-3200-5p,
hsa-miR-520f-3p, hsa-miR-6088, hsa-miR-4762-5p, hsa-miR-5009-3p, hsa-miR-507, hsa-miR-2114-3p, hsa-miR-1537-5p, hsa-miR-4478, hsa-miR-32-3p, hsa-miR-1226-5p, hsa-miR-99a-5p, hsa-miR-3120-3p, hsa-miR-6511a-5p, hsa-miR-6861-5p, hsa-miR-519d-5p, hsa-miR-562, hsa-miR-3622b-5p, hsa-miR-509-5p, hsa-miR-365b-3p, hsa-let-7f-1-3p, hsa-miR-101-3p, hsa-miR-199b-3p, hsa-miR-497-3p, hsa-miR-1306-5p, hsa-miR-4495,
hsa-miR-4260, hsa-miR-4720-5p, hsa-miR-3678-3p, hsa-miR-4755-3p, hsa-miR-4289, hsa-miR-183-3p, hsa-miR-141-5p, hsa-miR-708-5p, hsa-miR-4682, hsa-miR-3173-3p, hsa-miR-106b-3p, hsa-miR-301a-3p, hsa-miR-4803, hsa-miR-302a-5p, hsa-miR-1266-5p, hsa-miR-527, hsa-miR-4796-3p, hsa-miR-1321, hsa-miR-4481, hsa-miR-4270, hsa-miR-483-5p, hsa-miR-3681-5p, hsa-miR-33b-3p, hsa-miR-3612, hsa-miR-6782-3p,
hsa-miR-4292, hsa-miR-4298, hsa-miR-4749-5p, hsa-miR-5696, hsa-miR-3142, hsa-miR-6785-5p, hsa-miR-4690-5p, hsa-miR-215-5p, hsa-miR-6729-5p, hsa-miR-6736-3p, hsa-miR-3143, hsa-miR-186-5p, hsa-miR-5589-3p, hsa-miR-30a-3p, hsa-miR-1245a, hsa-miR-550a-3p, hsa-miR-4650-5p, hsa-miR-4421, hsa-miR-555, hsa-miR-3134, hsa-miR-548k, hsa-miR-4538, hsa-miR-330-5p, hsa-miR-6732-5p, hsa-let-7f-2-3p,
hsa-miR-1225-3p, hsa-miR-5587-5p, hsa-miR-19b-3p, hsa-miR-517-5p, hsa-miR-5681a, hsa-miR-3133, hsa-miR-5189-5p, hsa-miR-5008-5p, hsa-miR-4330, hsa-miR-374b-5p, hsa-miR-296-3p, hsa-miR-524-3p, hsa-miR-93-3p, hsa-miR-4790-5p, hsa-miR-377-5p, hsa-miR-6764-5p, hsa-miR-6742-5p, hsa-miR-203b-5p, hsa-miR-3929, hsa-miR-552-3p, hsa-miR-1233-3p, hsa-let-7a-3p, hsa-miR-219a-2-3p, hsa-miR-5002-5p, hsa-miR-365a-3p,
hsa-miR-7703, hsa-miR-548h-5p, hsa-miR-4656, hsa-miR-936, hsa-miR-638, hsa-miR-1228-3p, hsa-miR-6727-3p, hsa-miR-378g, hsa-miR-149-3p, hsa-miR-199b-5p, hsa-miR-1323, hsa-miR-4744, hsa-miR-6073, hsa-miR-155-3p, hsa-miR-4295, hsa-miR-5003-3p, hsa-miR-605-5p, hsa-miR-1250-3p, hsa-miR-6080, hsa-miR-5011-5p, hsa-miR-329-3p, hsa-miR-4713-3p, hsa-miR-208b-3p, hsa-miR-548ah-5p, hsa-miR-495-5p,
hsa-miR-658, hsa-miR-6802-5p, hsa-miR-3913-3p, hsa-miR-5787, hsa-miR-3662, hsa-miR-1202, hsa-miR-4639-3p, hsa-miR-6819-3p, hsa-miR-30c-5p, hsa-miR-519a-3p, hsa-miR-9-5p, hsa-miR-4666b, hsa-miR-6736-5p, hsa-miR-3663-5p, hsa-miR-7111-3p, hsa-miR-582-5p, hsa-miR-374a-3p, hsa-miR-3201, hsa-miR-34b-5p, hsa-miR-7843-5p, hsa-miR-4775, hsa-miR-6890-5p, hsa-miR-139-5p, hsa-miR-4999-5p, hsa-miR-548ar-5p,
hsa-miR-6791-5p, hsa-miR-1827, hsa-miR-4306, hsa-miR-216a-5p, hsa-miR-221-5p, hsa-miR-520e-3p, hsa-miR-146a-3p, hsa-miR-592, hsa-miR-29b-3p, hsa-miR-1302, hsa-miR-3115, hsa-miR-3689b-3p, hsa-miR-5194, hsa-miR-3926, hsa-miR-4736, hsa-miR-8062, hsa-miR-3613-3p, hsa-miR-7-1-3p, hsa-miR-491-5p, hsa-miR-6801-5p, hsa-miR-7114-3p, hsa-miR-378e, hsa-miR-196b-5p, hsa-miR-6874-5p, hsa-miR-6861-3p,
hsa-miR-6824-5p, hsa-miR-766-3p, hsa-miR-192-3p, hsa-miR-6839-5p, hsa-miR-571, hsa-miR-378a-3p, hsa-miR-3941, hsa-miR-520b-3p, hsa-miR-4259, hsa-miR-6085, hsa-miR-196a-5p, hsa-miR-4697-5p, hsa-miR-3152-3p, hsa-miR-5196-5p, hsa-miR-4449, hsa-miR-1271-5p, hsa-miR-2355-5p, hsa-miR-34c-3p, hsa-miR-383-5p, hsa-miR-7108-3p, hsa-miR-3685, hsa-miR-4282, hsa-miR-6780a-5p, hsa-miR-100-3p, hsa-miR-4257,
hsa-miR-4502, hsa-miR-6721-5p, hsa-miR-153-3p, hsa-miR-4525, hsa-miR-4311, hsa-miR-4666a-5p, hsa-miR-28-5p, hsa-miR-488-5p, hsa-miR-4664-5p, hsa-miR-3688-5p, hsa-miR-3686, hsa-let-7g-3p, hsa-miR-34c-5p, hsa-miR-4300, hsa-miR-96-5p, hsa-miR-920, hsa-miR-1253, hsa-miR-361-3p, hsa-miR-126-5p, hsa-miR-4772-3p, hsa-miR-644a, hsa-miR-548y, hsa-miR-4693-5p, hsa-miR-362-3p, hsa-miR-6720-5p,
hsa-miR-4796-5p, hsa-miR-4757-3p, hsa-miR-2682-3p, hsa-miR-3125, hsa-miR-6507-3p, hsa-miR-98-3p, hsa-miR-6771-5p, hsa-miR-3614-3p, hsa-miR-6829-5p, hsa-miR-455-3p, hsa-miR-3127-3p, hsa-miR-6890-3p, hsa-miR-4440, hsa-miR-3180-5p, hsa-miR-548aa, hsa-miR-16-5p, hsa-miR-4789-5p, hsa-miR-3189-3p, hsa-miR-502-5p, hsa-miR-4745-3p, hsa-miR-6864-5p, hsa-miR-2861, hsa-miR-95-5p, hsa-miR-3615, hsa-miR-4799-5p,
hsa-miR-4660, hsa-miR-6794-3p, hsa-miR-4646-3p, hsa-miR-6779-5p, hsa-miR-509-3p, hsa-miR-4469, hsa-miR-3161, hsa-miR-4701-5p, hsa-miR-6794-5p, hsa-miR-1285-5p, hsa-miR-3688-3p, hsa-miR-1292-3p, hsa-miR-301a-5p, hsa-miR-4324, hsa-miR-548m, hsa-miR-6753-3p, hsa-miR-27a-5p, hsa-miR-7156-5p, hsa-miR-580-3p, hsa-miR-548w, hsa-miR-6851-3p, hsa-miR-10a-5p, hsa-miR-331-5p, hsa-miR-6501-5p, hsa-miR-3132,
hsa-miR-6874-3p, hsa-miR-4505, hsa-miR-421, hsa-miR-6730-3p, hsa-miR-129-2-3p, hsa-miR-4777-5p, hsa-miR-1343-3p, hsa-miR-6851-5p, hsa-miR-192-5p, hsa-miR-6773-3p, hsa-miR-149-5p, hsa-miR-8073, hsa-miR-30e-5p, hsa-miR-208a-3p, hsa-miR-7107-3p, hsa-miR-4482-3p, hsa-miR-3674, hsa-miR-548aq-3p, hsa-miR-548z, hsa-miR-4291, hsa-miR-6807-5p, hsa-miR-4447, hsa-miR-7851-3p, hsa-miR-544b, hsa-miR-572,
hsa-miR-4524a-5p, hsa-miR-575, hsa-miR-501-5p, hsa-miR-6751-5p, hsa-miR-1289, hsa-miR-5589-5p, hsa-miR-576-3p, hsa-miR-34b-3p, hsa-miR-8063, hsa-miR-6887-5p, hsa-miR-6735-5p, hsa-miR-5009-5p, hsa-miR-5007-3p, hsa-miR-7106-5p, hsa-miR-762, hsa-miR-7704, hsa-miR-6809-3p, hsa-miR-3925-5p, hsa-miR-23b-3p, hsa-miR-5006-3p, hsa-miR-3139, hsa-miR-1229-5p, hsa-miR-4329, hsa-miR-3126-5p, hsa-miR-3652,
hsa-miR-7155-5p, hsa-miR-4294, hsa-miR-6846-5p, hsa-miR-520a-3p, hsa-miR-1238-3p, hsa-miR-1286, hsa-miR-1-3p, hsa-miR-339-5p, hsa-miR-302c-5p, hsa-miR-7155-3p, hsa-miR-141-3p, hsa-miR-216b-5p, hsa-miR-4795-5p, hsa-miR-3910, hsa-miR-6812-3p, hsa-miR-629-5p, hsa-miR-1237-5p, hsa-miR-590-3p, hsa-miR-3936, hsa-miR-548aj-5p, hsa-miR-204-5p, hsa-miR-3916, hsa-miR-219b-3p, hsa-miR-6513-3p, hsa-miR-4766-5p,
hsa-miR-505-5p, hsa-miR-93-5p, hsa-miR-3190-5p, hsa-miR-7110-3p, hsa-miR-4647, hsa-miR-4699-5p, hsa-miR-4263, hsa-miR-4492, hsa-miR-5007-5p, hsa-miR-6806-3p, hsa-miR-613, hsa-miR-431-5p, hsa-miR-3659, hsa-miR-3978, hsa-miR-6747-3p, hsa-miR-4678, hsa-miR-769-3p, hsa-miR-4729, hsa-miR-1293, hsa-miR-885-3p, hsa-miR-2392, hsa-miR-4646-5p, hsa-miR-1267, hsa-miR-4638-3p, hsa-miR-6516-5p,
hsa-miR-1912-3p, hsa-miR-1236-3p, hsa-miR-6868-3p, hsa-miR-518c-3p, hsa-miR-6733-3p, hsa-miR-4649-5p, hsa-miR-6790-3p, hsa-miR-4778-3p, hsa-miR-5089-5p, hsa-miR-1322, hsa-miR-6719-3p, hsa-miR-6132, hsa-miR-5590-5p, hsa-miR-122b-3p, hsa-miR-676-3p, hsa-miR-17-3p, hsa-miR-615-5p, hsa-miR-6846-3p, hsa-miR-1252-3p, hsa-miR-409-3p, hsa-miR-4503, hsa-miR-372-3p, hsa-miR-181a-5p, hsa-miR-525-3p, hsa-miR-22-5p,
hsa-miR-7162-3p, hsa-miR-5693, hsa-miR-519e-3p, hsa-miR-6876-3p, hsa-miR-3176, hsa-miR-4768-3p, hsa-miR-6842-5p, hsa-miR-5588-5p, hsa-miR-4441, hsa-miR-5001-3p, hsa-miR-654-5p, hsa-miR-422a, hsa-miR-6832-3p, hsa-miR-7107-5p, hsa-miR-6891-5p, hsa-miR-544a, hsa-miR-6892-3p, hsa-miR-559, hsa-miR-6791-3p, hsa-miR-490-3p, hsa-miR-4677-3p, hsa-miR-29a-3p, hsa-miR-6079, hsa-miR-3155b, hsa-miR-6734-5p,
hsa-miR-1180-5p, hsa-miR-142-3p, hsa-miR-27a-3p, hsa-miR-6741-5p, hsa-miR-6887-3p, hsa-miR-564, hsa-miR-6766-5p, hsa-miR-1307-3p, hsa-miR-4427, hsa-miR-493-5p, hsa-miR-1264, hsa-miR-16-2-3p, hsa-miR-652-3p, hsa-miR-6783-3p, hsa-miR-579-3p, hsa-miR-450a-5p, hsa-miR-361-5p, hsa-miR-499b-3p, hsa-miR-4464, hsa-miR-450a-1-3p, hsa-miR-4454, hsa-miR-764, hsa-miR-362-5p, hsa-miR-300, hsa-miR-6883-5p,
hsa-miR-29a-5p, hsa-miR-6500-3p, hsa-miR-7160-5p, hsa-miR-378c, hsa-miR-371b-5p, hsa-miR-7152-3p, hsa-miR-5682, hsa-miR-450b-3p, hsa-miR-3665, hsa-miR-92a-2-5p, hsa-miR-495-3p, hsa-miR-132-3p, hsa-miR-8076, hsa-miR-511-5p, hsa-miR-8071, hsa-miR-7161-3p, hsa-miR-4445-5p, hsa-miR-6832-5p, hsa-miR-1914-3p, hsa-miR-3150a-3p, hsa-miR-6514-3p, hsa-miR-4716-3p, hsa-miR-6072, hsa-miR-3681-3p, hsa-miR-423-5p,
hsa-miR-6515-5p, hsa-miR-653-5p, hsa-miR-6763-3p, hsa-miR-8057, hsa-miR-2355-3p, hsa-miR-4761-5p, hsa-miR-548c-5p, hsa-miR-31-5p, hsa-miR-5586-3p, hsa-miR-6876-5p, hsa-miR-4497, hsa-miR-30d-5p, hsa-miR-548g-5p, hsa-miR-6722-3p, hsa-miR-4430, hsa-miR-600, hsa-miR-4793-5p, hsa-miR-4725-3p, hsa-miR-890, hsa-miR-3908, hsa-miR-6882-5p, hsa-miR-760, hsa-miR-6513-5p, hsa-miR-1538, hsa-miR-4472,
hsa-miR-8067, hsa-miR-603, hsa-miR-449b-3p, hsa-miR-4514, hsa-miR-1915-5p, hsa-miR-3165, hsa-miR-548a-5p, hsa-miR-3714, hsa-miR-499a-3p, hsa-miR-548l, hsa-miR-548as-3p, hsa-miR-548az-5p, hsa-miR-6089, hsa-miR-3135b, hsa-miR-3646, hsa-miR-15a-5p, hsa-miR-3943, hsa-miR-1252-5p, hsa-miR-6829-3p, hsa-miR-199a-3p, hsa-miR-500b-3p, hsa-miR-6803-5p, hsa-miR-4524b-3p, hsa-miR-6501-3p, hsa-miR-4747-5p,
hsa-miR-429, hsa-miR-2114-5p, hsa-miR-6845-3p, hsa-miR-136-5p, hsa-miR-6743-5p, hsa-miR-1200, hsa-miR-374a-5p, hsa-miR-651-5p, hsa-miR-759, hsa-miR-5000-5p, hsa-miR-6831-5p, hsa-miR-4677-5p, hsa-let-7g-5p, hsa-miR-3622a-3p, hsa-miR-500b-5p, hsa-miR-4723-5p, hsa-miR-548bb-3p, hsa-miR-4735-3p, hsa-miR-6879-3p, hsa-miR-4692, hsa-miR-153-5p, hsa-miR-33b-5p, hsa-miR-8485, hsa-miR-3123, hsa-miR-21-3p,
hsa-miR-367-3p, hsa-miR-4254, hsa-miR-6852-5p, hsa-miR-6810-3p, hsa-miR-1910-5p, hsa-miR-6888-5p, hsa-miR-642b-3p, hsa-miR-373-5p, hsa-miR-345-5p, hsa-miR-3141, hsa-miR-6795-5p, hsa-miR-6765-5p, hsa-miR-342-5p, hsa-miR-4524a-3p, hsa-miR-3944-5p, hsa-miR-181b-2-3p, hsa-miR-640, hsa-miR-302d-3p, hsa-let-7a-5p, hsa-miR-6730-5p, hsa-miR-184, hsa-miR-222-3p, hsa-miR-548d-5p, hsa-miR-4781-5p, hsa-miR-494-3p,
hsa-miR-922, hsa-miR-539-3p, hsa-miR-3140-3p, hsa-miR-6801-3p, hsa-miR-4494, hsa-miR-3937, hsa-miR-3677-5p, hsa-miR-23b-5p, hsa-miR-4782-3p, hsa-miR-4435, hsa-miR-378a-5p, hsa-miR-7855-5p, hsa-miR-671-3p, hsa-miR-4649-3p, hsa-miR-520c-3p, hsa-miR-4501, hsa-miR-6868-5p, hsa-miR-4670-3p, hsa-miR-373-3p, hsa-miR-3660, hsa-miR-548aw, hsa-miR-3128, hsa-miR-3672, hsa-miR-367-5p, hsa-miR-663a,
hsa-miR-4695-5p, hsa-miR-18a-5p, hsa-miR-124-3p, hsa-let-7e-5p, hsa-miR-1915-3p, hsa-miR-6787-5p, hsa-miR-1-5p, hsa-miR-765, hsa-miR-363-3p, hsa-miR-6769a-5p, hsa-miR-3972, hsa-miR-188-3p, hsa-miR-122b-5p, hsa-miR-1304-3p, hsa-miR-7856-5p, hsa-miR-642a-5p, hsa-miR-8058, hsa-miR-3194-5p, hsa-miR-6512-3p, hsa-miR-4726-3p, hsa-miR-128-3p, hsa-miR-6844, hsa-miR-516a-5p, hsa-miR-770-5p, hsa-miR-4753-3p,
hsa-miR-125b-2-3p, hsa-miR-3202, hsa-miR-30c-2-3p, hsa-miR-185-5p, hsa-miR-513a-3p, hsa-let-7c-5p, hsa-miR-6798-3p, hsa-miR-1228-5p, hsa-miR-5193, hsa-miR-496, hsa-miR-451b, hsa-miR-4316, hsa-miR-6129, hsa-miR-4436b-3p, hsa-miR-1911-3p, hsa-miR-548ar-3p, hsa-miR-548am-5p, hsa-miR-6797-5p, hsa-miR-6872-3p, hsa-miR-548x-3p, hsa-miR-6740-5p, hsa-miR-5702, hsa-miR-195-5p, hsa-miR-20b-3p, hsa-miR-18a-3p,
hsa-miR-655-3p, hsa-miR-378f, hsa-miR-4323, hsa-miR-369-3p, hsa-miR-5697, hsa-miR-202-3p, hsa-miR-548n, hsa-miR-630, hsa-miR-641, hsa-miR-6863, hsa-miR-6777-5p, hsa-miR-335-3p, hsa-miR-656-3p, hsa-miR-302b-3p, hsa-miR-4498, hsa-miR-5698, hsa-miR-485-5p, hsa-miR-6516-3p, hsa-miR-4488, hsa-miR-493-3p, hsa-miR-7-5p, hsa-miR-320e, hsa-miR-148a-5p, hsa-miR-6820-3p, hsa-miR-3917,
hsa-miR-4284, hsa-miR-4463, hsa-miR-769-5p, hsa-miR-4302, hsa-miR-4633-3p, hsa-miR-552-5p, hsa-miR-3164, hsa-miR-933, hsa-miR-301b-3p, hsa-miR-3611, hsa-miR-6838-5p, hsa-miR-7158-3p, hsa-miR-4484, hsa-miR-548au-3p, hsa-miR-1298-3p, hsa-miR-33a-3p, hsa-miR-214-3p, hsa-miR-6880-5p, hsa-miR-4522, hsa-miR-1285-3p, hsa-miR-4486, hsa-miR-6873-3p, hsa-miR-224-5p, hsa-miR-6510-3p, hsa-miR-4312,
hsa-miR-98-5p, hsa-miR-2277-5p, hsa-miR-4510, hsa-miR-548ap-3p, hsa-miR-6866-3p, hsa-miR-181a-2-3p, hsa-miR-6827-5p, hsa-miR-7848-3p, hsa-miR-5195-3p, hsa-miR-548bb-5p, hsa-miR-1470, hsa-miR-3159, hsa-miR-3619-5p, hsa-miR-6823-5p, hsa-miR-4287, hsa-miR-6127, hsa-miR-6133, hsa-miR-6865-5p, hsa-miR-378h, hsa-miR-2115-3p, hsa-miR-7150, hsa-miR-606, hsa-miR-328-5p, hsa-miR-372-5p, hsa-miR-7846-3p,
hsa-miR-6837-3p, hsa-miR-615-3p, hsa-miR-3620-5p, hsa-miR-4738-5p, hsa-miR-4698, hsa-miR-205-5p, hsa-miR-4700-3p, hsa-miR-6781-3p, hsa-miR-5087, hsa-miR-4706, hsa-miR-1976, hsa-miR-186-3p, hsa-miR-561-3p, hsa-miR-411-5p, hsa-miR-6817-3p, hsa-miR-526b-3p, hsa-miR-4724-5p, hsa-miR-513a-5p, hsa-miR-4777-3p, hsa-miR-26a-5p, hsa-miR-548ak, hsa-miR-548d-3p, hsa-miR-744-3p, hsa-miR-6778-3p, hsa-miR-6772-5p,
hsa-miR-520d-5p, hsa-miR-548ay-3p, hsa-miR-4676-5p, hsa-miR-1207-5p, hsa-miR-1245b-3p, hsa-miR-4661-3p, hsa-miR-8070, hsa-miR-6891-3p, hsa-miR-548s, hsa-miR-101-5p, hsa-let-7d-5p, hsa-miR-6795-3p, hsa-miR-1245b-5p, hsa-miR-3606-5p, hsa-miR-4651, hsa-miR-302a-3p, hsa-miR-4674, hsa-miR-3664-3p, hsa-miR-92b-3p, hsa-miR-6732-3p, hsa-miR-656-5p, hsa-miR-384, hsa-miR-6077, hsa-miR-758-3p, hsa-miR-6824-3p,
hsa-miR-4750-3p, hsa-miR-130b-3p, hsa-miR-634, hsa-miR-874-5p, hsa-miR-8083, hsa-miR-4671-3p, hsa-miR-3668, hsa-miR-377-3p, hsa-miR-3614-5p, hsa-miR-4433a-3p, hsa-miR-4711-3p, hsa-miR-6870-5p, hsa-miR-7113-3p, hsa-miR-761, hsa-miR-6731-3p, hsa-miR-92a-1-5p, hsa-miR-520h, hsa-miR-548as-5p, hsa-miR-152-3p, hsa-miR-548b-3p, hsa-miR-3690, hsa-miR-199a-5p, hsa-miR-5088-5p, hsa-miR-8085, hsa-miR-4422,
hsa-miR-23a-5p, hsa-miR-518c-5p, hsa-miR-4709-5p, hsa-miR-3121-5p, hsa-miR-4641, hsa-miR-146a-5p, hsa-miR-3613-5p, hsa-miR-525-5p, hsa-miR-6086, hsa-miR-7157-5p, hsa-miR-6165, hsa-miR-4742-3p, hsa-miR-425-5p, hsa-miR-6718-5p, hsa-miR-548v, hsa-miR-541-5p, hsa-miR-29c-3p, hsa-miR-6746-5p, hsa-miR-6776-5p, hsa-miR-1305, hsa-miR-4288, hsa-miR-4747-3p, hsa-miR-6760-5p, hsa-miR-1279, hsa-miR-3975,
hsa-miR-508-5p, hsa-miR-4761-3p, hsa-miR-148a-3p, hsa-miR-4644, hsa-miR-3682-5p, hsa-miR-194-5p, hsa-miR-6734-3p, hsa-miR-4797-3p, hsa-miR-597-5p, hsa-miR-5703, hsa-miR-5701, hsa-miR-7844-5p, hsa-miR-6848-3p, hsa-miR-4496, hsa-let-7c-3p, hsa-miR-6860, hsa-miR-622, hsa-miR-382-3p, hsa-miR-346, hsa-miR-4307, hsa-miR-3606-3p, hsa-miR-7151-3p, hsa-miR-7153-3p, hsa-miR-6777-3p, hsa-miR-6796-3p,
hsa-miR-6821-5p, hsa-miR-636, hsa-miR-4732-3p, hsa-miR-6835-3p, hsa-miR-130b-5p, hsa-miR-4420, hsa-miR-5706, hsa-miR-3122, hsa-miR-485-3p, hsa-miR-6893-5p, hsa-miR-4728-5p, hsa-miR-216a-3p, hsa-miR-1224-3p, hsa-miR-583, hsa-miR-182-5p, hsa-miR-6792-5p, hsa-miR-431-3p, hsa-miR-449c-5p, hsa-miR-484, hsa-miR-1278, hsa-miR-519c-3p, hsa-miR-1276, hsa-miR-6758-5p, hsa-miR-6813-5p, hsa-miR-32-5p,
hsa-miR-711, hsa-miR-1303, hsa-miR-135a-3p, hsa-miR-892c-5p, hsa-miR-4708-5p, hsa-miR-195-3p, hsa-miR-645, hsa-miR-4328, hsa-miR-6878-5p, hsa-miR-7849-3p, hsa-miR-7111-5p, hsa-miR-4281, hsa-miR-5590-3p, hsa-miR-7112-5p, hsa-miR-125a-5p, hsa-miR-6888-3p, hsa-miR-608, hsa-miR-6769b-3p, hsa-miR-335-5p, hsa-miR-451a, hsa-miR-6754-3p, hsa-miR-190a-5p, hsa-miR-139-3p, hsa-miR-3119, hsa-miR-1193,
hsa-miR-6866-5p, hsa-miR-4671-5p, hsa-miR-4319, hsa-miR-5003-5p, hsa-miR-3194-3p, hsa-miR-6881-3p, hsa-miR-301b-5p, hsa-miR-4434, hsa-miR-1295b-5p, hsa-miR-616-3p, hsa-miR-3667-5p, hsa-miR-181b-5p, hsa-miR-3942-3p, hsa-miR-937-5p, hsa-miR-1248, hsa-miR-4437, hsa-miR-211-3p, hsa-miR-6823-3p, hsa-miR-1258, hsa-miR-7154-3p, hsa-miR-4453, hsa-miR-6760-3p, hsa-miR-466, hsa-miR-548ac, hsa-miR-548aq-5p,
hsa-miR-365a-5p, hsa-miR-3913-5p, hsa-miR-1249-5p, hsa-miR-140-3p, hsa-miR-127-3p, hsa-miR-221-3p, hsa-miR-7852-3p, hsa-miR-5586-5p, hsa-miR-6789-5p, hsa-miR-6126, hsa-miR-1468-3p, hsa-miR-4279, hsa-miR-448, hsa-miR-518a-5p, hsa-miR-6504-3p, hsa-let-7f-5p, hsa-miR-1247-5p, hsa-miR-6870-3p, hsa-miR-330-3p, hsa-miR-4286, hsa-miR-7109-3p, hsa-miR-2467-3p, hsa-miR-1233-5p, hsa-miR-3187-3p, hsa-miR-4668-5p,
hsa-miR-3183, hsa-miR-4719, hsa-miR-940, hsa-miR-4755-5p, hsa-miR-708-3p, hsa-miR-3135a, hsa-miR-6815-3p, hsa-miR-450b-5p, hsa-miR-486-5p, hsa-miR-548o-5p, hsa-miR-4642, hsa-miR-5584-3p, hsa-miR-4252, hsa-miR-4710, hsa-miR-92b-5p, hsa-miR-30c-1-3p, hsa-miR-5688, hsa-miR-4460, hsa-miR-3914, hsa-miR-423-3p, hsa-miR-1909-3p, hsa-miR-5591-5p, hsa-miR-6849-5p, hsa-miR-193b-5p, hsa-miR-4305,
hsa-miR-4746-5p, hsa-miR-548at-5p, hsa-miR-320a-3p, hsa-miR-5587-3p, hsa-miR-6811-3p, hsa-miR-6503-3p, hsa-miR-140-5p, hsa-miR-5582-3p, hsa-miR-196a-3p, hsa-miR-6754-5p, hsa-miR-6886-3p, hsa-miR-2116-5p, hsa-miR-548f-5p, hsa-miR-5699-3p, hsa-miR-5683, hsa-miR-548j-3p, hsa-miR-6764-3p, hsa-miR-217-5p, hsa-miR-4689, hsa-miR-374c-5p, hsa-miR-6819-5p, hsa-miR-5692a, hsa-miR-5690, hsa-miR-4722-5p, hsa-miR-3185,
hsa-miR-6869-5p, hsa-miR-513b-5p, hsa-miR-1296-5p, hsa-miR-4712-5p, hsa-miR-510-5p, hsa-miR-548at-3p, hsa-miR-20b-5p, hsa-miR-5692c, hsa-let-7b-5p, hsa-miR-16-1-3p, hsa-miR-4424, hsa-miR-1910-3p, hsa-miR-548ab, hsa-miR-4533, hsa-miR-5580-3p, hsa-miR-5000-3p, hsa-miR-6805-3p, hsa-miR-138-5p, hsa-miR-197-5p, hsa-miR-3160-3p, hsa-miR-548e-3p, hsa-miR-4468, hsa-miR-498-5p, hsa-miR-324-5p, hsa-miR-655-5p,
hsa-miR-4272, hsa-miR-1197, hsa-miR-4741, hsa-miR-1324, hsa-miR-599, hsa-miR-3124-3p, hsa-miR-653-3p, hsa-miR-8082, hsa-miR-4531, hsa-miR-6756-3p, hsa-miR-6069, hsa-miR-503-5p, hsa-miR-432-3p, hsa-miR-5094, hsa-miR-1972, hsa-miR-4271, hsa-miR-4786-5p, hsa-miR-5190, hsa-miR-891b, hsa-miR-558, hsa-miR-6856-3p, hsa-miR-4739, hsa-miR-7854-3p, hsa-miR-5583-3p, hsa-miR-1229-3p,
hsa-miR-2467-5p, hsa-miR-6810-5p, hsa-miR-4772-5p, hsa-miR-6715b-5p, hsa-miR-4477b, hsa-miR-6894-5p, hsa-miR-7109-5p, hsa-miR-802, hsa-miR-3187-5p, hsa-miR-4662b, hsa-miR-25-5p, hsa-miR-4748, hsa-miR-4673, hsa-miR-924, hsa-miR-4780, hsa-miR-3065-5p, hsa-miR-30a-5p, hsa-miR-2909, hsa-miR-1234-3p, hsa-miR-342-3p, hsa-miR-588, hsa-miR-137-3p, hsa-miR-4452, hsa-miR-4733-3p, hsa-miR-557,
hsa-miR-488-3p, hsa-miR-4519, hsa-miR-532-5p, hsa-miR-570-3p, hsa-miR-6749-3p, hsa-miR-449b-5p, hsa-miR-519b-3p, hsa-miR-4537, hsa-miR-3155a, hsa-miR-4760-3p, hsa-miR-375-3p, hsa-let-7i-3p, hsa-miR-6830-3p, hsa-miR-214-5p, hsa-miR-324-3p, hsa-miR-215-3p, hsa-miR-223-3p, hsa-miR-3136-3p, hsa-miR-320b, hsa-let-7i-5p, hsa-miR-6755-3p, hsa-miR-4309, hsa-miR-191-3p, hsa-miR-2276-3p, hsa-miR-193a-5p,
hsa-miR-6722-5p, hsa-miR-3622a-5p, hsa-miR-92a-3p, hsa-miR-4436a, hsa-miR-6778-5p, hsa-miR-6715b-3p, hsa-miR-6821-3p, hsa-miR-767-5p, hsa-miR-627-3p, hsa-miR-383-3p, hsa-miR-6759-3p, hsa-miR-7159-5p, hsa-miR-4438, hsa-miR-1295a, hsa-miR-6792-3p, hsa-miR-34a-5p, hsa-miR-6770-5p, hsa-miR-6855-5p, hsa-miR-4428, hsa-miR-4795-3p, hsa-miR-4688, hsa-miR-4653-3p, hsa-miR-6769a-3p, hsa-miR-4701-3p, hsa-miR-1179,
hsa-miR-1185-1-3p, hsa-miR-635, hsa-miR-3120-5p, hsa-miR-4530, hsa-miR-660-3p, hsa-miR-6808-5p, hsa-miR-3927-3p, hsa-miR-365b-5p, hsa-miR-105-5p, hsa-miR-212-5p, hsa-miR-548am-3p, hsa-miR-432-5p, hsa-miR-7156-3p, hsa-miR-150-3p, hsa-miR-6884-3p, hsa-miR-548az-3p, hsa-miR-526b-5p, hsa-miR-551b-5p, hsa-miR-4423-5p, hsa-miR-650, hsa-miR-4665-5p, hsa-miR-3184-3p, hsa-miR-6884-5p, hsa-miR-648, hsa-let-7a-2-3p,
hsa-miR-6509-3p, hsa-miR-5191, hsa-miR-4633-5p, hsa-miR-106a-5p, hsa-miR-197-3p, hsa-miR-5695, hsa-miR-4667-3p, hsa-miR-4685-3p, hsa-miR-6507-5p, hsa-miR-21-5p, hsa-miR-1183, hsa-miR-143-3p, hsa-miR-520d-3p, hsa-miR-548o-3p, hsa-miR-100-5p, hsa-miR-7161-5p, hsa-miR-22-3p, hsa-miR-548au-5p, hsa-miR-2276-5p, hsa-miR-4794, hsa-miR-2115-5p, hsa-miR-4418, hsa-miR-4635, hsa-miR-1301-3p, hsa-miR-891a-3p,
hsa-miR-187-5p, hsa-miR-875-5p, hsa-miR-642a-3p, hsa-miR-486-3p, hsa-miR-4789-3p, hsa-miR-1277-5p, hsa-miR-4756-5p, hsa-miR-4528, hsa-miR-203a-3p, hsa-miR-3617-5p, hsa-miR-4782-5p, hsa-miR-193b-3p, hsa-miR-4770, hsa-miR-3605-5p, hsa-miR-4479, hsa-miR-548t-3p, hsa-miR-935, hsa-miR-6763-5p, hsa-miR-4779, hsa-miR-5572, hsa-miR-5047, hsa-miR-6875-5p, hsa-miR-504-3p, hsa-miR-7112-3p, hsa-miR-580-5p,
hsa-miR-3198, hsa-miR-4458, hsa-miR-7110-5p, hsa-miR-4793-3p, hsa-miR-512-5p, hsa-miR-28-3p, hsa-miR-665, hsa-miR-512-3p, hsa-miR-4278, hsa-miR-323a-3p, hsa-miR-4778-5p, hsa-miR-6871-5p, hsa-miR-548a-3p, hsa-miR-4509, hsa-miR-8068, hsa-miR-6833-3p, hsa-miR-612, hsa-miR-3168, hsa-miR-298, hsa-miR-4426, hsa-miR-6815-5p, hsa-miR-4703-3p, hsa-miR-3116, hsa-miR-6780b-5p, hsa-miR-5680,
hsa-miR-4518, hsa-miR-6836-3p, hsa-miR-6090, hsa-miR-4512, hsa-miR-543, hsa-miR-378b, hsa-miR-3622b-3p, hsa-miR-4511, hsa-miR-3154, hsa-miR-3658, hsa-miR-4266, hsa-miR-2682-5p, hsa-miR-4745-5p, hsa-miR-3129-5p, hsa-miR-6500-5p, hsa-miR-766-5p, hsa-miR-183-5p, hsa-miR-548b-5p, hsa-miR-7847-3p, hsa-miR-548aj-3p, hsa-miR-185-3p, hsa-miR-106a-3p, hsa-miR-4310, hsa-miR-2053, hsa-miR-302f,
hsa-miR-6867-3p, hsa-miR-143-5p, hsa-miR-6825-5p, hsa-miR-4675, hsa-miR-4508, hsa-miR-4751, hsa-miR-3689c, hsa-let-7b-3p, hsa-miR-9500, hsa-miR-107, hsa-miR-4697-3p, hsa-miR-30d-3p, hsa-miR-3928-5p, hsa-miR-6505-5p, hsa-miR-548ay-5p, hsa-miR-3620-3p, hsa-miR-210-5p, hsa-miR-541-3p, hsa-miR-20a-5p, hsa-miR-519d-3p, hsa-miR-670-3p, hsa-miR-4477a, hsa-miR-5197-3p, hsa-miR-6834-3p, hsa-miR-4273,
hsa-miR-6780a-3p, hsa-miR-3170, hsa-miR-548t-5p, hsa-miR-542-3p, hsa-miR-3934-5p, hsa-miR-676-5p, hsa-miR-6715a-3p, hsa-miR-5010-5p, hsa-miR-6716-5p, hsa-miR-4474-5p, hsa-miR-4524b-5p, hsa-miR-1304-5p, hsa-miR-181d-5p, hsa-miR-26a-1-3p, hsa-miR-1260a, hsa-miR-584-5p, hsa-miR-155-5p, hsa-miR-4526, hsa-miR-142-5p, hsa-miR-626, hsa-miR-548q, hsa-miR-5197-5p, hsa-miR-4499, hsa-miR-5001-5p, hsa-miR-3621,
hsa-miR-6840-3p, hsa-miR-3973, hsa-miR-4756-3p, hsa-miR-4735-5p, hsa-miR-4718, hsa-miR-6826-3p, hsa-miR-513b-3p, hsa-miR-122-3p, hsa-miR-378j, hsa-miR-5692b, hsa-miR-3199, hsa-miR-125a-3p, hsa-miR-127-5p, hsa-miR-7853-5p, hsa-miR-624-3p, hsa-miR-135a-5p, hsa-miR-151a-3p, hsa-miR-148b-5p, hsa-miR-8052, hsa-miR-325, hsa-miR-520a-5p, hsa-miR-4264, hsa-miR-6812-5p, hsa-miR-412-3p, hsa-miR-27b-5p,
hsa-miR-607, hsa-miR-6739-3p, hsa-miR-877-5p, hsa-miR-125b-1-3p, hsa-miR-497-5p, hsa-miR-625-5p, hsa-miR-4723-3p, hsa-miR-4476, hsa-miR-5579-5p, hsa-miR-6738-5p, hsa-miR-6731-5p, hsa-miR-6877-3p, hsa-miR-6822-3p, hsa-miR-6081, hsa-miR-593-3p
